IL34 (Homo sapiens): relations recorded in curated interaction databases

IL34 interacts with ATXN1 (IntAct/BioGRID/HPRD) [PMID 16713569]; CSF1R (IntAct/DIP) [PMID 22483114, 23478061]; LCE1F (IntAct/BioGRID) [PMID 32296183]; PTPRZ1 (BioGRID) [PMID 23744080].